Organism: Homo sapiens
Source: Enrichr
Each entry lists genes read from a pathway figure of a published paper.

## PMC5859251 F6
Genes: TRIM29, TBK1, IRF3, DDX41, CGAS

## PMC4154379 F9
Genes: TRADD, FADD, TNF, TRAF2, MMP9

## PMC4156265 F5
Genes: LOX, LTB, PGC, PGD, PGF

## PMC4156761 F8
Genes: AR, PIP5K1A, CDK1, PTEN, SKP2

## PMC4157753 F1
Genes: ABCA4, RPE, LRAT, STRA6, RPE65

## PMC4158839 F2
Genes: VANGL2, FGF8, SOX2, FZD3, HEY2, DVL2, SPRY2

## PMC4158873 F3
Genes: RHEB, PTEN, OGT, TSC2, TSC1, RICTOR, PDK1, MTOR

## PMC4159007 F7
Genes: NIN, SMAD4, IFNG, FST, TNF

## PMC4160341 F3
Genes: PAK2, PAK1, CDK1, ECT2, ARHGEF7

## PMC4160369 F2
Genes: RET, TP53, PTEN, BRAF, MTOR, TSHR

## PMC4886063 F7
Genes: GSK3B, AKT1, IGF1, IGF2, PDK1

## PMC5779870 F1
Genes: CEBPB, STAT1, PTEN, PDK1, JAK1

## PMC4163877 F2
Genes: TSC2, TSC1, AAMP, MTOR, HK2

## PMC4163887 F1
Genes: TLR2, MYD88, TLR7, TLR6, TLR4, TLR3

## PMC4163898 F1
Genes: CDK6, CDK4, ATM, ATR, MDM2

## PMC4163915 F11
Genes: AR, INS2, HBEGF, INS, MTOR, EGFR

## PMC4164328 F3
Genes: INS2, IGF2R, IGF1, IGF2, INS, MTOR, IGF1R

## PMC4164812 F1
Genes: IL33, CCL12, MITF, CCL2, TNF, BRAF, TYR

## PMC4165418 F4
Genes: MDC1, RAD51, EXO1, ATM, BRCA1, RNF8

## PMC6073455 F4
Genes: MYD88, TOLLIP, TRAF6, TRADD, FADD, TNF, TRAF2, TLR4

## PMC4167033 F7
Genes: EGF, IRS1, NEDD4, PTEN, IGF1, EGFR, IGF1R

## PMC7961726 F2
Genes: FASLG, MGMT, TP53, PTEN, DGCR8, EGFR

## PMC4167320 F1
Genes: PCNA, CASP9, XIAP, CASP3, BID

## PMC4167640 F1
Genes: LATS2, LATS1, MOB1B, TAFAZZIN, MST1, SAV1, MOB1A

## PMC4659440 F5
Genes: EGF, VGF, HGF, MET, MTOR, EGFR

## PMC4890891 F3
Genes: DYRK2, CDK5, CUL3, LECT2, NEDD8

## PMC5457776 F1
Genes: TLR2, IRS1, IRS2, AKT1, AKT2, TYR, TLR4

## PMC3502714 F2
Genes: PTH, GALNT3, FURIN, FGFR1, FGF23

## PMC4170681 F1
Genes: CCND3, CDK6, CCND2, CCND1, CDK4

## PMC4171341 F3
Genes: IRS2, BAD, NF1, PTEN, ULK1, MTOR

## PMC6641558 F3
Genes: AR, SRC, ARNT, AHRR, AHR

## PMC4171726 F4
Genes: PFKFB3, GLDC, GAPDH-PS15, GLS, GIP, TKT, GAPDH

## PMC4074399 F1
Genes: APAF1, TRADD, BAX, FADD, TRAF2, BID

## PMC4172058 F1
Genes: GSK3B, BAD, PTEN, TSC2, TSC1, RICTOR, PDK1, MTOR

## PMC4172307 F1
Genes: RELA, HEXA, FAS, EIF4E, MTOR

## PMC4172957 F6
Genes: C4B, C5, C6, TCN1, C4A, CS, C3

## PMC4172968 F11
Genes: SRC, CAV1, AHR, CSK, PAG1

## PMC4174300 F2
Genes: MAVS, TRAF6, IRF3, TRAF3, TLR3

## PMC4174300 F3
Genes: MAVS, TRAF6, IRF3, TRAF3, TLR3

## PMC4174543 F3
Genes: TBK1, STAT2, IRF3, CGAS, TYK2, JAK1


Collection: PFOCR Pathways 2023
